polyprenal reductase activity
Macaca mulatta, Gene Ontology annotations

Catalysis of the reaction: ditrans,polycis-polyprenal+ H+ + NADPH = ditrans,polycis-dolichal+ NADP.

Identifier: GO:0160198
Parent terms: is a oxidoreductase activity, acting on the CH-CH group of donors, NAD or NADP as acceptor
Aspect: molecular function
Evidence codes: IBA biological aspect of ancestor; IEA electronic annotation

Genes annotated directly (1):
- SRD5A3 (steroid 5 alpha-reductase 3): enables, IEA; IBA
